Organism: Homo sapiens
Source: Harmonizome dataset HMDB Metabolites of Enzymes
Set type: metabolite
Association: protein-metabolite associations by manual literature curation
Measurement: association by literature curation

Genes (34):
- CES1 (carboxylesterase 1)
- LPL (lipoprotein lipase)
- APOA5 (apolipoprotein A5)
- LIPF (lipase F, gastric type)
- CEL (carboxyl ester lipase)
- MGLL (monoglyceride lipase)
- LIPG (lipase G, endothelial type)
- MTTP (microsomal triglyceride transfer protein)
- LIPC (lipase C, hepatic type)
- LIPA (lipase A, lysosomal acid type)
- PNPLA4 (patatin like domain 4, phospholipase and triacylglycerol lipase)
- CPT1B (carnitine palmitoyltransferase 1B)
- MOGAT2 (monoacylglycerol O-acyltransferase 2)
- APOA1 (apolipoprotein A1)
- CD36 (CD36 molecule (CD36 blood group))
- PLB1 (phospholipase B1)
- PNPLA3 (patatin like domain 3, 1-acylglycerol-3-phosphate O-acyltransferase)
- DGAT1 (diacylglycerol O-acyltransferase 1)
- MOGAT1 (monoacylglycerol O-acyltransferase 1)
- CETP (cholesteryl ester transfer protein)
- P4HB (prolyl 4-hydroxylase subunit beta)
- PNLIP (pancreatic lipase)
- LIPE (lipase E, hormone sensitive type)
- APOC3 (apolipoprotein C3)
- PNLIPRP1 (pancreatic lipase related protein 1)
- PNLIPRP2 (pancreatic lipase related protein 2 (gene/pseudogene))
- APOB (apolipoprotein B)
- APOA4 (apolipoprotein A4)
- DGAT2 (diacylglycerol O-acyltransferase 2)
- CPT1A (carnitine palmitoyltransferase 1A)
- SLC27A1 (solute carrier family 27 member 1)
- CPT2 (carnitine palmitoyltransferase 2)
- APOE (apolipoprotein E)
- MOGAT3 (monoacylglycerol O-acyltransferase 3)

Gene set: TG(24:1(15Z)/20:0/20:3n6)
Link: http://www.hmdb.ca/metabolites/HMDB51985
